GO term: response to dietary excess
Species: Homo sapiens
Database: Gene Ontology annotations
Description: The physiological process in which dietary excess is sensed by the central nervous system, resulting in a reduction in food intake and increased energy expenditure.
Identifier: GO:0002021
Parent terms: is a response to nutrient levels; is a energy homeostasis
Child terms with annotated genes: reduction of food intake in response to dietary excess (4); diet induced thermogenesis (8)
Aspect: biological process
Evidence codes: IEA electronic annotation; ISS sequence or structural similarity

Genes annotated directly (1):
- SGIP1 (SH3GL interacting endocytic adaptor 1): involved in, ISS

Genes annotated directly: involved in, IEA (6):
HSP90AA1, STK39, CNTN2, RASAL2, LEP, WNK4

Further genes annotated to more specific terms (11):
UCP1 GDF15 BMP8A SCT GFRAL SCTR TRPV4 GUCA2B SORL1 APPL2 OMA1
